Gene set: Mevalonate arm of cholesterol biosynthesis pathway
Species: Homo sapiens
Database: Harmonizome dataset WikiPathways Pathways 2024
Link: https://www.wikipathways.org/pathways/WP4190.html
Set type: pathway
Association: protein-pathway associations from curated pathways
Measurement: association by literature curation

Genes (13):
- ACAT1 (acetyl-CoA acetyltransferase 1)
- ACAT2 (acetyl-CoA acetyltransferase 2)
- FDFT1 (farnesyl-diphosphate farnesyltransferase 1)
- FDPS (farnesyl diphosphate synthase)
- GGPS1 (geranylgeranyl diphosphate synthase 1)
- HMGCL (3-hydroxy-3-methylglutaryl-CoA lyase)
- HMGCR (3-hydroxy-3-methylglutaryl-CoA reductase)
- HMGCS1 (3-hydroxy-3-methylglutaryl-CoA synthase 1)
- IDI1 (isopentenyl-diphosphate delta isomerase 1)
- IDI2 (isopentenyl-diphosphate delta isomerase 2)
- MVD (mevalonate diphosphate decarboxylase)
- MVK (mevalonate kinase)
- PMVK (phosphomevalonate kinase)
